Organism: Bos taurus
Source: Gene Ontology annotations
Aspect: biological process
Evidence codes: IEA electronic annotation; ISS sequence or structural similarity

Genes annotated directly (1):
- ASAH1 (N-acylsphingosine amidohydrolase 1): involved in, ISS; IEA

Further genes annotated to more specific terms (12):
ADPRS, BIRC2, BIRC3, CASP6, CASP8, CFLAR, MUTYH, NOL3, PARP1, RIPK1, RIPK3, SPATA2

GO term: regulation of programmed necrotic cell death
Any process that modulates the frequency, rate or extent of programmed necrotic cell death.
Identifier: GO:0062098
Parent terms: is a regulation of programmed cell death
Regulates: regulates programmed necrotic cell death
Child terms with annotated genes: regulation of necroptotic process (11); negative regulation of programmed necrotic cell death (5); positive regulation of programmed necrotic cell death (4)
